inflammation of the large intestine
Homo sapiens, Harmonizome dataset HPO Gene-Disease Associations

Link: http://compbio.charite.de/hpoweb/showterm?id=HP:0002037
Set type: phenotype
Association: gene-phenotype associations by mapping disease genes to disease phenotypes
Measurement: association by data aggregation

Genes (20):
ABCB1, CIITA, COG6, FERMT1, GPIHBP1, HPS1, IGHM, IL10RA, IL10RB, IL21, IRGM, LRBA, OPLAH, PLCG2, RFX5, RFXANK, RFXAP, SKIC2, WAS, WIPF1
